# Distal aortic dissection

Organism: Homo sapiens
Source: DisGeNET, all sources
Class: Disease or Syndrome

Score below 0.1, mostly text-mined (9):
- CRP (C-reactive protein)
- CTAG1B (cancer/testis antigen 1B)
- FBN1 (fibrillin 1)
- MFAP4 (microfibril associated protein 4)
- PCYT1A (phosphate cytidylyltransferase 1A, choline)
- PRKG1 (protein kinase cGMP-dependent 1)
- CTAG1A (cancer/testis antigen 1A)
- LINC01194 (long independently transcribed non-coding RNA 1194)
- CERNA3 (competing endogenous lncRNA 3 for miR-645)

UMLS: C0340647
